Organism: Homo sapiens
Source: DSigDB
Evidence: PubChem bioassay activity

Targets (6):
- AR (androgen receptor): AR Potency (uM) 0.294844 uM; Potency 0.3064 uM; Potency 0.3467 uM
- VDR (vitamin D receptor): Potency 0.2454 uM
- CYP19A1 (cytochrome P450 family 19 subfamily A member 1): Potency 0.3064 uM
- PPARD (peroxisome proliferator activated receptor delta)
- HSPB1 (heat shock protein family B (small) member 1): Ratio Potency (uM) 0.665625 uM
- ESR1 (estrogen receptor 1): Ratio Potency (uM) 0.904822 uM; Potency 3.0896 uM; Potency 4.3641 uM; Ratio Potency (uM) 5.49544 uM

Compound: phenylarsine oxide
